Organism: Homo sapiens
Source: ChEA3 tissue library, cervix
Content: genes co-expressed with the factor in samples of this tissue

Co-expressed genes (300):
ZNF324, MPP3, DRG2, TRMT2A, MARCKSL1P1, KCNK5, MYO19, RP11-451F14.1, ZFYVE27, UBR4, DGCR6, MZF1, TRMU, ATAD3B, TMEM234, CARNS1, TYSND1, RNF207, ZZEF1, SH3GLB2, PDCD11, TOP3A, FBXO46, SARM1, DZIP1L,
ACACA, STAG3L5P, ZNF500, ARHGEF17, DPH7, RHBDD3, EPPK1, AKR7A2P1, SMG1P3, ARHGEF4, LZTR1, SPTBN1, SLC25A6P3, TYRO3P, WASH6P, TBC1D10C, CICP5, AARS2, SMG1P4, PHKG1P2, CEP72, PCNX3, FBXW9, ZXDC, POLG,
HERC2, TMEM44, PYCR3, C22orf15, KANSL1, MICAL3, FAAP100, VTI1BP4, AC093838.4, P2RX6, KIAA1671, TANC1, RECQL4, CABIN1, MDN1, AL356585.1, AL356585.2, ASPSCR1, HUWE1, RP11-452G18.1, CC2D1B, MAN2C1, MYBBP1A, CPSF1, SLC12A4,
ACBD4, HSD17B1, POU6F2, GAPDHP51, LRRC41, MST1, TICRR, PHLPP2, PNPLA3, RP11-497H16.5, HERC2P3, CYBC1, EXTL1, SMG1P2, KRABD3, LDLR, LRRC37A4P, SPTBN2, MOV10, ESPL1, DGCR8, ZNF335, DDX11, RP11-193I22.2, ANKS3,
CH17-431G21.1, MACF1, TOP3B, PPP1R1AP1, SLC7A5P1, CDAN1, PKD1, PRAP1, ZNF696, NUP98, CHRD, CCDC57, RP11-39E3.5, RTL10, TRAF4, LRRC14, SMYD4, RCC2P4, GPR179, SMG1, SMPD4, POLR3A, RP11-680L20.1, ZBTB8OSP1, RP11-666F17.2,
RP5-979D14.1, RP11-39E3.4, CACNB1, STAG3L3, HECTD4, BBS5, RP11-506H20.2, NADSYN1, VN2R10P, DLG5, MUS81, POLL, ABCA7, FCSK, TEPSIN, MTG1, ENOSF1, SLC29A2, RP11-436M15.1, RP11-974F13.5, AP000769.1, TACC2, PGAM1P11, FANCA, CAPN10,
NF1, PHB1P12, TMPRSS9, CNNM1, CORO6, RP11-175B9.2, GPAA1, SGSH, RECQL5, RP11-592P9.3, ZNF707, ACAD9, WDR33, PFAS, GAPDHP61, RNF215, NECAB3, CAD, HEMK1, PLEC, GSTM3P2, SPTAN1, TUBB4BP2, ATRIP, POLE,
RHPN1, AL589743.1, ESYT3, PPRC1, MRI1, RP11-958N24.1, KNOP1P2, GGT1, PCNX1, HERC2P9, ZBTB48, ENO1P3, ACAP1, CARS1, RP11-173G21.1, FBF1, GNL3L, RP11-205A8.3, GTPBP2, FBXL6, CPLANE1, PATZ1, CCDC142, LRSAM1, RP11-700F16.2,
PDHA1P1, NPHP4, OBSL1, ZCCHC8, CHCHD4P5, DHX30, SLC16A13, WDR27, GLI4, MEGF11, CLUH, USP43, MTHFR, LRP5L, RRP7BP, PLA2G6, GPT, DDX12P, RGL4, RP11-98J23.1, CUL9, IGF1R, VPS13C, ASXL1, RBM22P4,
EME2, INSR, ARHGEF28, UTP20, EIF4A1P8, FASN, MGA, SF3B3, RP13-39P12.2, CAMKK1, ANAPC1, CES3, ME3, FAM156A, SZT2, POM121L14P, MIGA2, ARVCF, RAD51AP1P1, LAMC3, OBSCN, DHX34, RIMBP3, PARP10, DYNC1H1,
THADA, GPR135, MCM5, APBB3, PPP1R3F, RP11-75A9.3, SEC16A, RRP12, TRIM27, SDHAP2, MMS19, ABT1P1, RP11-176H8.1, NCKAP5L, AP004290.1, RP11-73E6.2, TELO2, AC010150.1, PRELID1P3, CHD6, CHD2, RBM15, RP11-210K20.6, TONSL, PHF12,
KDM6A, AP000347.2, HPS4, NPLOC4, SYT17, GCN1, C15orf62, THOC5, SEC13P1, CRIPTOP6, IRGQ, PILRB, ARHGAP39, LBHD1, WASH5P, SLC46A1, RIF1, AC000078.5, SGSM2, SMG1P5, AC018463.4, NANOGP1, SLC43A2, TAS2R30, ZNF575

Transcription factor: ZNF446 (zinc finger protein 446)
